# BORCS8-MEF2B (BORCS8-MEF2B readthrough)

Organism: Homo sapiens
Source: ChEA3 tissue library, other lower GI
Content: genes co-expressed with the factor in samples of this tissue

Co-expressed genes (300):
UQCC4, TMED1, DNAJC30, PIN1, MRPS24, MRPL58, LAMTOR1, DNPH1, RP11-196G11.1, DMAC1, SNAPIN, BAD, SCO2, PRDX4, NTMT1, PEX16, MRPS14, FDX2, JOSD2, SMIM20, TMEM53, TIMM13, NUDT16L1, RPS5, GPKOW,
DAD1, TMEM175, WDR83OS, PMVK, FIS1, USE1, HAX1, RPL18, C14orf119, MRPS18B, RNASEK, ARL16, CCDC124, PSMB7, LSM2, STOML2, ITPA, DPM2, RPL8, BLVRB, AP2S1, SUPT4H1, JAGN1, COPS9, UBA52,
NTHL1, MRPL23, ZSWIM7, MRPL34, AC012314.1, AC012314.2, AC012314.3, AC012314.4, AC012314.5, AC012314.6, NDUFA11, VPS25, ERCC1, PSMB5, RABAC1, NOSIP, PSMD9, PSMD8, GABARAPL2, DCTN3, ATOX1, NDUFS3, AP1S1, NKIRAS2, MRPL38,
RPP25L, EXOSC4, UQCC3, MRPL37, CCDC167, RPS27A, CIAO2B, ELOF1, COMMD1, MRPL51, TEX264, ZMAT5, ISOC2, RPL7AP8, MRPL43, PSMB6, MRPS11, MRPL27, MLST8, EIF3G, ANAPC11, RNF181, THYN1, POLR2E, SPCS1,
NPRL2, MRPL44, SCAND1, ALKBH7, NOB1, ARL2, CLPP, MRPL14, TOMM7, EMC6, MKKS, PDRG1, BTF3, RP11-79P5.10, BCKDHA, COX8A, RHOG, YJU2, NHP2, NDUFA6, TSSC4, MRPS12, MICOS13, NDUFB7, TMEM222,
RBX1, MED10, GEMIN7, IFI35, MRPL53, ACOT2, CUEDC2, ACOT8, ZNF593, RPS27, VAMP5, AGTRAP, CUTA, POP5, ACD, AIMP2, TMEM14A, NXT1, CHCHD5, SF3B5, SELENOH, RTL8A, NUBP2, NBDY, TRAPPC6A,
TSFM, TRAPPC3, RPL35A, NDUFS7, NSMCE1, RPS17, RNF7, NPM3, C12orf57, POLR2G, PRDX5, LAMTOR4, FUNDC2, ATP5PO, COX14, PCIF1, GPANK1, COMMD6, NDUFB2, MRPL2, RAB4B-EGLN2, SMIM7, HSD17B10, EIF1B, CLTA,
TRADD, FAM32A, RP11-977G19.10, PNKD, GPS1, NDUFAF3, NUDT5, REX1BD, RPS13, MRPL11, UBXN1, NDUFA10, LAMTOR2, RP11-80H18.3, MRPL4, BUD31, HCFC1R1, MTX1, RNASEH2C, EXOSC1, TXN2, APRT, FAU, FIBP, CHCHD6,
BACC1, MYG1, ZNF428, TCTA, GET3, CREB3, SWI5, UXT, HIGD2A, ACOT13, NDUFB11, STK16, TMEM120A, LYRM9, POP7, NDUFB8, UQCR11, GRPEL1, NAXE, MRPL55, NDUFA8, TMEM14C, POLD4, GPR137, EEF1AKMT1,
TRAPPC1, NDUFB6, SGTA, RABGGTA, THAP8, TIMMDC1, COMMD5, TMEM219, POLR2F, B3GAT3, CDK5, MRPL20, COMMD3-BMI1, EXOSC7, SNAPC2, ADRM1, POP4, DDX49, DDA1, BLVRA, SLC25A6, SEC61B, BOLA2, RANGRF, SNRPB,
TMEM179B, COA4, MPV17, NDUFA12, GSTP1, WDR54, NDUFA13, PRDX6, COA3, COXFA4, ATP6V1F, MRPL12, CHID1, DGUOK, CNPY3, RPL26L1, BABAM1, TMEM177, MCRIP1, MRPS28, DDT, DCTPP1, SNRPD2, MRPL28, EIF3K,
ECSIT, PSMB1, RPA3, TMEM11, NUDT1, SCAMP3, C8orf33, PTRH2, HINT1, PPIH, CRYAB, ARL3, PSME1, RP4-613B23.5, NELFE, GATD3, PRAF2, PRDX2, STX10, HSPB2-C11orf52, PARK7, GTF2A2, SURF2, PIN4, YIF1A
